Organism: Mus musculus
Source: DoRothEA, low-confidence levels D and E
Confidence scale: A (highest, curated) to E (lowest, predicted from motifs or co-expression)

Confidence E, positive mode of regulation (431):
1110004F10Rik, 1110065P20Rik, Acad10, Acad12, Acad8, Acsf3, Actb, Adgrg7, Ahcyl2, Ak6, Akap9, Akr1b1, Aldh1a2, Aldh1a3, Ambra1, Ank2, Ankrd28, Ankrd33, Apba2, Arhgap22, Armcx1, Atp6v0a4, Atp9b, Barhl2, BC031181,
BC035947, BC049352, Bcas3, Bcl7c, Bloc1s5, Brd3, Brinp2, Brwd3, Btbd7, C1ql1, C1s1, C1s2, Ca14, Calcoco1, Calcrl, Cald1, Calm1, Ccdc180, Ccdc3, Ccdc80, Ccpg1, Cdhr1, Cdsn, Cep152, Cep350,
Cep55, Cept1, Cfap61, Cfap65, Chd1l, Chit1, Chrd, Cidea, Ckmt1, Cldn3, Clpb, Cma1, Cmklr2, Cnga3, Cngb3, Cntd1, Cntn5, Coa3, Col19a1, Col28a1, Cpeb4, Cracdl, Crem, Crisp2, Cry1,
Csgalnact1, Ctnna2, Ctsc, Cxcl13, Cyp3a11, Cyp3a13, Cyp3a16, Cyp3a25, Cyp3a41a, Cyp3a41b, Cyp3a44, Cyp3a57, Cyp3a59, Cyp4f14, Cyp4f15, Cyp4f40, Cyp4x1, D630039A03Rik, D7Ertd443e, Daam2, Dcp1a, Dctn4, Ddx11, Dedd, Dexi,
Dlg2, Dmrta2, Dnajb4, Dnajc3, Dnttip2, Dph5, Dpp10, Dpp8, Dusp18, Dusp21, Dusp6, Ece2, Edaradd, Egf, Eif2ak3, Eif3a, Ell3, Elmod1, Epdr1, Esrrg, Etl4, Eya2, Fam174c, Fam222a, Fam53c,
Fbxl13, Fbxl7, Fbxo36, Fbxo9, Fgf17, Fosb, Foxg1, Frg2f1, Frmpd3, Fto, Fxyd2, Fxyd6, Gab1, Gabrr2, Gal3st1, Gap43, Gapdhs, Gata2, Gda, Gip, Gjd4, Gkn2, Gng8, Gpbp1, Gprc5c,
Gramd2b, Grap2, Grk6, Gstcd, Gstk1, Gtpbp10, H2bc14, H3c15, H6pd, Habp4, Hand2, Haus8, Hcrt, Heph, Hey2, Hlcs, Hoga1, Hspa9, Hsph1, Ift172, Igsf21, Itfg1, Katnal2, Kcna1, Kcnj13,
Kcnk1, Kctd15, Kctd6, Kif5b, Kl, Kmt5c, Krt80, Ldhc, Lhfpl4, Limk2, Lmbrd2, Lrch3, Lrrc23, Lrrc4b, Ltbp1, Lxn, Macrod2, Manba, Map1s, Mapk10, Mbd4, Mcrs1, Med12l, Med22, Med23,
Meox1, Mepe, Mest, Mff, Mfsd11, Mid2, Miga2, Mllt6, Mmp8, Mms19, Morc4, Mrpl51, Mrps15, Msantd4, Msh6, Msi2, Mtfr1l, Mthfd2l, Mutyh, Mx1, Mx2, Myo3b, Naaladl2, Nanp, Ncapd2,
Ndnf, Nek4, Nfatc4, Nfxl1, Nid2, Nkain1, Nkain4, Nmrk1, Npas2, Nr1i3, Nrk, Nucks1, Nudt7, Ogdhl, Ogt, Opn1mw, Or1d2, Or2h1, Or2h1b, Or2h2b, Or2h2c, Or5b12, Or5b12b, Or5h17, Or5h18,
Or5h19, Or5h22, Or5h23, Or5h25, Or5h26, Or9q2, Oscp1, Ostf1, Otol1, Otud4, P2rx6, Pbx3, Pcdha5, Pcid2, Pcnx1, Pcnx4, Pcx, Pcyt1b, Pde4c, Pde7a, Pdpk1, Pfdn6, Pgap3, Pgr, Phip,
Pi4k2a, Pias4, Pick1, Pik3c2a, Pin4, Pitx1, Pkhd1, Plb1, Plp1, Podnl1, Pomgnt1, Ppbp, Ppp1r14b, Ppp3cc, Prdm10, Prelid3a, Prkag2, Prss1, Prss2, Prss3, Prss56, Psat1, Psme3, Ptprt, Ptprz1,
Rab3gap1, Rap2b, Rassf6, Rbfox3, Rbm28, Rbm4, Rcan1, Rcor1, Rdh5, Reg3a, Reg3b, Reg3d, Reg3g, Ren1, Retsat, Rex1bd, Rgl1, Rgmb, Rgs3, Rgs8, Rho, Rictor, Rimklb, Riok2, Rnase9,
Rttn, Rwdd2a, Rxylt1, Sall3, Samhd1, Samsn1, Satb2, Scart1, Scimp, Sclt1, Scn4b, Sco1, Sec14l1, Sel1l, Sfi1, Shroom2, Shroom3, Slc17a1, Slc17a7, Slc18a1, Slc25a19, Slc34a1, Slc35f4, Slc4a8, Slc7a9,
Slc8b1, Slco1b2, Slu7, Smarce1, Smtnl2, Snap91, Sncaip, Snd1, Snx32, Sox30, Sox6, Spag9, Spata6l, Spef2, Spice1, Srgap2, Stambp, Stil, Stip1, Stk10, Stk32c, Stk35, Ston2, Supt3, Sycp2l,
Syk, Syne1, Syt1, Syt10, Syt16, Taar2, Taf9, Tal1, Tbc1d10a, Tbx4, Tchh, Tdrkh, Tesk2, Thyn1, Tlcd4, Tlx2, Tmem129, Tmem273, Tmem45b, Tmem69, Tmem74b, Tnfaip8l1, Tnrc6a, Toe1, Traf2,
Trappc11, Trim26, Trim39, Trip12, Try10, Try4, Try5, Ttll2, Txlnb, Txnrd1, Unc5a, Upf1, Usp2, Usp4, Usp9y, Uty, Vcam1, Vdac2, Veph1, Vps16, Vps54, Vsig8, Vwa3a, Vwc2, Wdr35,
Wdr46, Zdhhc5, Zfp280d, Zfp382, Zmym6, Zranb1

Transcription factor: En2 (engrailed 2)
